Transitional Stage B cell - Blood
Homo sapiens, Enrichr library HuBMAP ASCTplusB augmented 2022

Set type: marker genes of a cell type
Resource: https://hubmapconsortium.github.io/ccf-asct-reporter/

Genes (103):
- FCRLA (Fc receptor like A)
- IGHV4-39 (immunoglobulin heavy variable 4-39)
- SOX4 (SRY-box transcription factor 4)
- IGLV2-11 (immunoglobulin lambda variable 2-11)
- IGLV2-14 (immunoglobulin lambda variable 2-14)
- IGKV1-27 (immunoglobulin kappa variable 1-27)
- IGKV3-15 (immunoglobulin kappa variable 3-15)
- IGLV3-25 (immunoglobulin lambda variable 3-25)
- IGHV2-5 (immunoglobulin heavy variable 2-5)
- IGHV1-46 (immunoglobulin heavy variable 1-46)
- IGLV1-47 (immunoglobulin lambda variable 1-47)
- IGLL5 (immunoglobulin lambda like polypeptide 5)
- IGKV1D-39 (immunoglobulin kappa variable 1D-39)
- IGHA2 (immunoglobulin heavy constant alpha 2 (A2m marker))
- FCRL3 (Fc receptor like 3)
- SPIB (Spi-B transcription factor)
- IGLV7-43 (immunoglobulin lambda variable 7-43)
- IGLC3 (immunoglobulin lambda constant 3 (Kern-Oz+ marker))
- IGHV4-59 (immunoglobulin heavy variable 4-59)
- HLA-DOB (major histocompatibility complex, class II, DO beta)
- LARGE2 (LARGE xylosyl- and glucuronyltransferase 2)
- IGHV3-15 (immunoglobulin heavy variable 3-15)
- FCRL1 (Fc receptor like 1)
- CLEC17A (C-type lectin domain containing 17A)
- IGHV3-49 (immunoglobulin heavy variable 3-49)
- BLK (BLK proto-oncogene, Src family tyrosine kinase)
- LIMD1 (LIM domain containing 1)
- BLNK (B cell linker)
- IGKV1-17 (immunoglobulin kappa variable 1-17)
- IGHV5-78 (immunoglobulin heavy variable 5-78 (pseudogene))
- FCER2 (Fc epsilon receptor II)
- IGLV3-1 (immunoglobulin lambda variable 3-1)
- VPREB3 (V-set pre-B cell surrogate light chain 3)
- IGHG3 (immunoglobulin heavy constant gamma 3 (G3m marker))
- IGLV2-23 (immunoglobulin lambda variable 2-23)
- IGLV4-69 (immunoglobulin lambda variable 4-69)
- IGLC2 (immunoglobulin lambda constant 2)
- LCN10 (lipocalin 10)
- NIBAN3 (niban apoptosis regulator 3)
- IGKV2-30 (immunoglobulin kappa variable 2-30)
- IGHD (immunoglobulin heavy constant delta)
- IGLV3-21 (immunoglobulin lambda variable 3-21)
- CPNE5 (copine 5)
- IGHV3-74 (immunoglobulin heavy variable 3-74)
- TGFBRAP1 (transforming growth factor beta receptor associated protein 1)
- IGKV1-5 (immunoglobulin kappa variable 1-5)
- TCL1A (TCL1 family AKT coactivator A)
- IGLC1 (immunoglobulin lambda constant 1)
- BCL7A (BAF chromatin remodeling complex subunit BCL7A)
- IGHV4-34 (immunoglobulin heavy variable 4-34)
- IGHV1-2 (immunoglobulin heavy variable 1-2)
- CD72 (CD72 molecule)
- MS4A1 (membrane spanning 4-domains A1)
- IGKV1-16 (immunoglobulin kappa variable 1-16)
- CD79B (CD79b molecule)
- IGKV1-9 (immunoglobulin kappa variable 1-9)
- TNFRSF13B (TNF receptor superfamily member 13B)
- IGHV3-11 (immunoglobulin heavy variable 3-11)
- IGHV3-33 (immunoglobulin heavy variable 3-33)
- IGHV1-18 (immunoglobulin heavy variable 1-18)
- POU2AF1 (POU class 2 homeobox associating factor 1)
- IGHV1-69-2 (immunoglobulin heavy variable 1-69-2)
- KLHL14 (kelch like family member 14)
- IGHV3-30 (immunoglobulin heavy variable 3-30)
- IGHG2 (immunoglobulin heavy constant gamma 2 (G2m marker))
- IGLV3-19 (immunoglobulin lambda variable 3-19)
- NUAK2 (NUAK family kinase 2)
- IGHV3-21 (immunoglobulin heavy variable 3-21)
- IGHV3-48 (immunoglobulin heavy variable 3-48)
- TLR10 (toll like receptor 10)
- IGHV3-23 (immunoglobulin heavy variable 3-23)
- RUBCNL (rubicon like autophagy enhancer)
- IGLV7-46 (immunoglobulin lambda variable 7-46)
- IGKC (immunoglobulin kappa constant)
- IGKV3-11 (immunoglobulin kappa variable 3-11)
- CR2 (complement C3d receptor 2)
- FCRL2 (Fc receptor like 2)
- PAX5 (paired box 5)
- IGKV1-12 (immunoglobulin kappa variable 1-12)
- IGKV4-1 (immunoglobulin kappa variable 4-1)
- IGLV1-44 (immunoglobulin lambda variable 1-44)
- CD22 (CD22 molecule)
- IGLV1-40 (immunoglobulin lambda variable 1-40)
- TNFRSF17 (TNF receptor superfamily member 17)
- ALOX5 (arachidonate 5-lipoxygenase)
- BANK1 (B cell scaffold protein with ankyrin repeats 1)
- IGKV3-20 (immunoglobulin kappa variable 3-20)
- IGHA1 (immunoglobulin heavy constant alpha 1)
- GNG7 (G protein subunit gamma 7)
- IGHM (immunoglobulin heavy constant mu)
- IGLV1-51 (immunoglobulin lambda variable 1-51)
- IGHV5-51 (immunoglobulin heavy variable 5-51)
- IGLV6-57 (immunoglobulin lambda variable 6-57)
- IGKV2-24 (immunoglobulin kappa variable 2-24)
- IGHG1 (immunoglobulin heavy constant gamma 1 (G1m marker))
- CD19 (CD19 molecule)
- IGHV3-7 (immunoglobulin heavy variable 3-7)
- IGLV2-8 (immunoglobulin lambda variable 2-8)
- IGKV1-8 (immunoglobulin kappa variable 1-8)
- JCHAIN (joining chain of multimeric IgA and IgM)
- CD24 (CD24 molecule)
- PNOC (prepronociceptin)
- CD79A (CD79a molecule)
